Organism: Rattus norvegicus
Source: miEAA, miRWalk GO mature

microRNAs (4):
rno-miR-29a-3p, rno-miR-29b-3p, rno-miR-29c-3p, rno-miR-7a-5p

microRNA set: GO0008203 cholesterol metabolic process
